Organism: Drosophila melanogaster
Source: FlyEnrichr library GO Biological Process GeneRIF
Set type: genes linked to the term through PubMed papers that mention both

Genes (14):
- Iris (iris)
- Spn42Dd (Serpin 42Dd)
- GNBP3 (Gram-negative bacteria binding protein 3)
- Fur1 (Furin 1)
- Tl (Toll)
- nub (nubbin)
- LpR1 (Lipophorin receptor 1)
- dpp (decapentaplegic)
- 192347
- daw (dawdle)
- senju (senju)
- Myd88 (Myd88)
- grp (grapes)
- CrebA (Cyclic-AMP response element binding protein A)

Gene set: positive regulation of immune response (GO:0050778)
